Hypomyelination-congenital cataract syndrome ORPHA:85163
Homo sapiens, Enrichr library Orphanet Augmented 2021

Set type: genes associated with a disease
Resource: http://www.orphadata.org/

Genes (101):
ABL2, ACSL4, ADAMTS6, AGPS, AP1S2, AP3B1, APLF, ARSK, ASCC3, ATP11C, BCAT1, C18orf54, CALU, CCDC18, CCDC88A, CDC27, CEP170, CEP57L1, CHM, CLIC4, CNTLN, CORO1C, CPSF2, DDX52, DIS3,
DNAJB4, DNAJC24, EEA1, EIF2AK4, ERI1, EXOC5, FBXO30, FER, FGF2, FKBP14, G2E3, G3BP1, GJC1, GNB4, HACE1, HAUS6, HBS1L, HDIP1, HOOK3, HYCC1, IGF2BP3, IKBIP, KATNAL1, KIAA1586, KLHL7,
KPNA4, LRP12, LRRC40, MAP3K7, MAP7D3, MTMR9, NAA15, NEXN, NOC3L, OGFOD1, OSBPL8, P3H1, PALM2AKAP2, PALS2, PHTF2, PLAG1, POLK, POPDC1, PPP1R12A, PRKD3, PTAR1, QKI, RAB3GAP2, RDX, RECK,
RECQL, RO60, SACS, SEC23A, SGTB, SKIC3, SLC4A7, SMC6, SNAPC1, SRFBP1, STEAP1B, TEX10, TMX3, TNPO1, TRDMT1, TTL, UBA6, VGLL3, WASHC4, WDR36, WDR41, WRN, ZFR, ZNF281, ZNF644,
ZZZ3
